# glioblastoma

Organism: Homo sapiens
Source: Harmonizome dataset GWASdb SNP-Phenotype Associations
Set type: phenotype
Association: gene-phenotype associations by manual GWAS curation
Measurement: genetic association by data aggregation from genome-wide association and other genetic association studies

Genes (66):
- SSBP2 (single stranded DNA binding protein 2)
- USP10 (ubiquitin specific peptidase 10)
- APBA2 (amyloid beta precursor protein binding family A member 2)
- KAT2B (lysine acetyltransferase 2B)
- LINC00189 (long independently transcribed non-coding RNA 189)
- DCC (DCC netrin 1 receptor)
- ABCC1 (ATP binding cassette subfamily C member 1 (ABCC1 blood group))
- FARP1 (FERM, ARH/RhoGEF and pleckstrin domain protein 1)
- CACNA1C (calcium voltage-gated channel subunit alpha1 C)
- OGFRL1 (opioid growth factor receptor like 1)
- FRMD8 (FERM domain containing 8)
- PCSK6 (proprotein convertase subtilisin/kexin type 6)
- IQSEC3 (IQ motif and Sec7 domain ArfGEF 3)
- ITPR2 (inositol 1,4,5-trisphosphate receptor type 2)
- MAN1B1 (mannosidase alpha class 1B member 1)
- SHROOM3 (shroom family member 3)
- LOC146513
- ZMYND15 (zinc finger MYND-type containing 15)
- TTYH1 (tweety family member 1)
- LOC100507195
- BTNL2 (butyrophilin like 2)
- ALKBH6 (alkB homolog 6, nucleotide demethylase)
- DOCK1 (dedicator of cytokinesis 1)
- CLIP3 (CAP-Gly domain containing linker protein 3)
- SRGAP1 (SLIT-ROBO Rho GTPase activating protein 1)
- SCARB1 (scavenger receptor class B member 1)
- PTPRO (protein tyrosine phosphatase receptor type O)
- PAQR5 (progestin and adipoQ receptor family member 5)
- GPA33 (glycoprotein A33)
- ADARB2 (adenosine deaminase RNA specific B2 (inactive))
- AIFM2 (AIF family member 2, ferroptosis suppressor)
- SP100 (SP100 nuclear body protein)
- GTSF1 (gametocyte specific factor 1)
- RNF168 (ring finger protein 168)
- FAM13A (family with sequence similarity 13 member A)
- DPH6 (diphthamine biosynthesis 6)
- FOXP1 (forkhead box P1)
- MRPL23 (mitochondrial ribosomal protein L23)
- ARHGEF10 (Rho guanine nucleotide exchange factor 10)
- PPA2 (inorganic pyrophosphatase 2)
- DLG2 (discs large MAGUK scaffold protein 2)
- PRKN (parkin RBR E3 ubiquitin protein ligase)
- GNAI1 (G protein subunit alpha i1)
- NUDT3 (nudix hydrolase 3)
- PITPNM3 (PITPNM family member 3)
- DOCK5 (dedicator of cytokinesis 5)
- CDH23 (cadherin related 23)
- DGKI (diacylglycerol kinase iota)
- TMEM222 (transmembrane protein 222)
- CEP128 (centrosomal protein 128)
- DAB1 (DAB adaptor protein 1)
- PKHD1 (PKHD1 ciliary IPT domain containing fibrocystin/polyductin)
- GABRB1 (gamma-aminobutyric acid type A receptor subunit beta1)
- AADACL3 (arylacetamide deacetylase like 3)
- ARID1A (AT-rich interaction domain 1A)
- INSC (INSC spindle orientation adaptor protein)
- LOXHD1 (lipoxygenase homology PLAT domains 1)
- MARCHF1 (membrane associated ring-CH-type finger 1)
- MTHFR (methylenetetrahydrofolate reductase)
- SLIT3 (slit guidance ligand 3)
- MROH2A (maestro heat like repeat family member 2A)
- RAI1 (retinoic acid induced 1)
- MTUS1 (microtubule associated scaffold protein 1)
- ADGRB3 (adhesion G protein-coupled receptor B3)
- SASH1 (SAM and SH3 domain containing 1)
- ONECUT2 (one cut homeobox 2)

Link: http://jjwanglab.org/gwasdb/gwasdb2/gwasdb2/go_trait/HP:0100843
